Organism: Xenopus laevis
Source: Alliance of Genome Resources disease annotations
Further genes annotated only to more specific terms: 3140
Evidence codes: IEA electronic annotation

Associated genes (5):
- paics.S (phosphoribosylaminoimidazole carboxylase and phosphoribosylaminoimidazolesuccinocarboxamide synthase S homeolog): implicated via orthology, IEA based on PAICS (Hsa)
- slc26a1.S (solute carrier family 26 (anion exchanger), member 1 S homeolog): implicated via orthology, IEA based on SLC26A1 (Hsa)
- paics.2.L (phosphoribosylaminoimidazole carboxylase, phosphoribosylaminoimidazole succinocarboxamide synthetase, gene 2 L homeolog): implicated via orthology, IEA based on PAICS (Hsa)
- slc26a1.L (solute carrier family 26 (anion exchanger), member 1 L homeolog): implicated via orthology, IEA based on SLC26A1 (Hsa)
- paics.L (phosphoribosylaminoimidazole carboxylase and phosphoribosylaminoimidazolesuccinocarboxamide synthase L homeolog): implicated via orthology, IEA based on PAICS (Hsa)

Disease: autosomal recessive disease
An autosomal genetic disease that is characterized by the presence of two mutated copies of the gene, both of which must be present in order for the disease or trait to develop.
Identifier: DOID:0050737
Parent terms: is a autosomal genetic disease
Child terms with annotated genes: bradyopsia (4); xeroderma pigmentosum (9); mulibrey nanism (2); Usher syndrome (18); mucosulfatidosis (1); Gitelman syndrome (5); Antley-Bixler syndrome with disordered steroidogenesis (2); Donohue syndrome (2); Alstrom syndrome (2); adult spinal muscular atrophy (2); intermediate spinal muscular atrophy (2); Charcot-Marie-Tooth disease type 3 (7); congenital adrenal insufficiency (1); proteasome-associated autoinflammatory syndrome 1 (1); Ullrich congenital muscular dystrophy (8); Walker-Warburg syndrome (18); autosomal recessive nonsyndromic deafness (130); Seckel syndrome (15); Senior-Loken syndrome (7); cranioectodermal dysplasia (6); glycogen storage disease XV (2); congenital generalized lipodystrophy (11); muscular dystrophy-dystroglycanopathy type B1 (1); ABCD syndrome (2); triple-A syndrome (1); acheiropody (1); acrocapitofemoral dysplasia (2); oculocutaneous albinism (33); atransferrinemia (2); pseudo-TORCH syndrome 1 (2); Bjornstad syndrome (1); Athabaskan brainstem dysgenesis syndrome (2); Bowen-Conradi syndrome (2); 3-methylcrotonyl-CoA carboxylase deficiency (3); aceruloplasminemia (1); AGAT deficiency (2); cerebral folate receptor alpha deficiency (1); ARC syndrome (2); choreaacanthocytosis (1); hydrolethalus syndrome (3); fibular hypoplasia and complex brachydactyly (2); peroxisomal acyl-CoA oxidase deficiency (2); Ehlers-Danlos syndrome spondylodysplastic type 2 (2); Kahrizi syndrome (2); spondyloepimetaphyseal dysplasia, Pakistani type (2); temtamy preaxial brachydactyly syndrome (2); urofacial syndrome (2); Perrault syndrome (8); infantile cerebellar-retinal degeneration (2); Troyer syndrome (1); spastic ataxia 2 (1); spastic ataxia 3 (1); spastic ataxia 4 (1); spastic ataxia 5 (1); autosomal recessive hypophosphatemic rickets (4); autosomal recessive cerebellar ataxia (72); congenital dyserythropoietic anemia type IIIb (3); congenital nonspherocytic hemolytic anemia 3 (2); congenital nonspherocytic hemolytic anemia 4 (2); congenital nonspherocytic hemolytic anemia 5 (2)
